HTMMT
Homo sapiens, Harmonizome dataset DepMap CRISPR Gene Dependency

Uterine Carcinosarcoma/Uterine Malignant Mixed Mullerian Tumor cell line (Cancer Dependency Map)

Link: https://depmap.org/portal/cell_line/ACH-002046
Set type: cell line
Association: gene-cell line associations by sensitivity of cell line to gene knockdown
Measurement: relative cell proliferation

Genes (82):
- MAVS (mitochondrial antiviral signaling protein)
- SACS (sacsin molecular chaperone)
- CCNE2 (cyclin E2)
- GYS1 (glycogen synthase 1)
- ARRB2 (arrestin beta 2)
- LMNB1 (lamin B1)
- CNEP1R1 (CTD nuclear envelope phosphatase 1 regulatory subunit 1)
- IL38 (interleukin 38)
- REG1B (regenerating family member 1 beta)
- SYT17 (synaptotagmin 17)
- SMPD4 (sphingomyelin phosphodiesterase 4)
- PRND (prion like protein doppel)
- F2RL3 (F2R like thrombin or trypsin receptor 3)
- ZYX (zyxin)
- MYO9A (myosin IXA)
- MAPKBP1 (mitogen-activated protein kinase binding protein 1)
- ARHGEF40 (Rho guanine nucleotide exchange factor 40)
- OR5B2 (olfactory receptor family 5 subfamily B member 2)
- HOXB1 (homeobox B1)
- AAAS (aladin WD repeat nucleoporin)
- ECRG4 (ECRG4 augurin precursor)
- OR4C11 (olfactory receptor family 4 subfamily C member 11)
- OR5K1 (olfactory receptor family 5 subfamily K member 1)
- ANKRD13D (ankyrin repeat domain 13D)
- ZNF318 (zinc finger protein 318)
- AP5B1 (adaptor related protein complex 5 subunit beta 1)
- MSN (moesin)
- PDZRN3 (PDZ domain containing ring finger 3)
- EVA1A (eva-1 homolog A, regulator of programmed cell death)
- ARID1B (AT-rich interaction domain 1B)
- KLHL21 (kelch like family member 21)
- PRRT1 (proline rich transmembrane protein 1)
- GALNT16 (polypeptide N-acetylgalactosaminyltransferase 16)
- RNF41 (ring finger protein 41)
- TSHZ2 (teashirt zinc finger homeobox 2)
- TMEM209 (transmembrane protein 209)
- HTN3 (histatin 3)
- INPPL1 (inositol polyphosphate phosphatase like 1)
- OR4C13 (olfactory receptor family 4 subfamily C member 13)
- TUFT1 (tuftelin 1)
- GABRG3 (gamma-aminobutyric acid type A receptor subunit gamma3)
- NEURL1B (neuralized E3 ubiquitin protein ligase 1B)
- RNF7 (ring finger protein 7)
- ZNF287 (zinc finger protein 287)
- CDC25B (cell division cycle 25B)
- SUSD6 (sushi domain containing 6)
- RNH1 (ribonuclease/angiogenin inhibitor 1)
- LCE3C (late cornified envelope 3C)
- PLVAP (plasmalemma vesicle associated protein)
- TBX6 (T-box transcription factor 6)
- C1orf216 (chromosome 1 open reading frame 216)
- OSR1 (odd-skipped related transcription factor 1)
- AVP (arginine vasopressin)
- SPOCK2 (SPARC (osteonectin), cwcv and kazal like domains proteoglycan 2)
- CNGA3 (cyclic nucleotide gated channel subunit alpha 3)
- LHFPL2 (LHFPL tetraspan subfamily member 2)
- SGCZ (sarcoglycan zeta)
- RESP18 (regulated endocrine specific protein 18)
- SCGB1D1 (secretoglobin family 1D member 1)
- AP5S1 (adaptor related protein complex 5 subunit sigma 1)
- LMNA (lamin A/C)
- OR52N1 (olfactory receptor family 52 subfamily N member 1)
- GAN (gigaxonin)
- SOX14 (SRY-box transcription factor 14)
- C3orf38 (chromosome 3 open reading frame 38)
- COPS7A (COP9 signalosome subunit 7A)
- PAK2 (p21 (RAC1) activated kinase 2)
- INKA2 (inka box actin regulator 2)
- SPTBN5 (spectrin beta, non-erythrocytic 5)
- SRD5A3 (steroid 5 alpha-reductase 3)
- ESYT3 (extended synaptotagmin 3)
- CYP1B1 (cytochrome P450 family 1 subfamily B member 1)
- DCAF12L2 (DDB1 and CUL4 associated factor 12 like 2)
- CCL18 (C-C motif chemokine ligand 18)
- VCAN (versican)
- CNOT11 (CCR4-NOT transcription complex subunit 11)
- CCL16 (C-C motif chemokine ligand 16)
- STXBP1 (syntaxin binding protein 1)
- DAB2IP (DAB2 interacting protein)
- GFRA2 (GDNF family receptor alpha 2)
- COL5A3 (collagen type V alpha 3 chain)
- MROH7 (maestro heat like repeat family member 7)
